Organism: Mus musculus
Source: Mouse Genome Informatics, Mammalian Phenotype annotations of single-gene genotypes

Genes whose perturbation gives this phenotype (73):
- Acp5 (acid phosphatase 5, tartrate resistant): Acp5<tm1Ahdm>/Acp5<tm1Ahdm> PMID:8898228
- Adrb2 (adrenergic receptor, beta 2): Adrb2<tm1Bkk>/Adrb2<tm1Bkk> PMID:15724149
- Akr1a1 (aldo-keto reductase family 1, member A1): Akr1a1<Gt(OST222400)Lex>/Akr1a1<Gt(OST222400)Lex> PMID:20410296
- Ano5 (anoctamin 5): Ano5<em2Huyi>/Ano5<em2Huyi> PMID:34841576
- Atp6v1h (ATPase, H+ transporting, lysosomal V1 subunit H): Atp6v1h<em1Xhd>/Atp6v1h<+> PMID:27924156
- Casp3 (caspase 3): Casp3<tm1Flv>/Casp3<tm1Flv> PMID:15599395
- Ccn3 (cellular communication network factor 3): Ccn3<tm1.1Ecan>/Ccn3<tm1.1Ecan> PMID:19934377
- Ccr2 (C-C motif chemokine receptor 2): Ccr2<tm1Ifc>/Ccr2<tm1Ifc> PMID:19330010
- Cd68 (CD68 antigen): Cd68<tm1Xfen>/Cd68<tm1Xfen> PMID:21991369
- Cebpb (CCAAT/enhancer binding protein beta): Cebpb<tm1Pfj>/Cebpb<tm1Pfj> PMID:19440205; Cebpb<tm1.1Acle>/Cebpb<tm1.1Acle> PMID:19440205
- Clcn7 (chloride channel, voltage-sensitive 7): Clcn7<tm1Tjj>/Clcn7<tm1Tjj> PMID:11207362; Clcn7<tm2Tjj>/Clcn7<tm2Tjj> PMID:11207362; Clcn7<tm4.1Tjj>/Clcn7<tm4.1Tjj> PMID:20430974; 1 more
- Cnmd (chondromodulin): Cnmd<tm1Ska>/Cnmd<tm1Ska> PMID:12509461
- Col1a1 (collagen, type I, alpha 1): Col1a1<tm1Jae>/Col1a1<tm1Jae> PMID:10021460
- Cry2 (cryptochrome circadian regulator 2): Cry2<tm1Jhjh>/Cry2<tm1Jhjh> PMID:20634945
- Ctsk (cathepsin K): Ctsk<tm1Psa>/Ctsk<tm1Psa> PMID:9811821; Ctsk<tm1Mbs>/Ctsk<tm1Mbs> PMID:16753017
- Ctsl (cathepsin L): Ctsl<tm1Alpk>/Ctsl<tm1Alpk> PMID:15154914
- Dcstamp (dendrocyte expressed seven transmembrane protein): Dcstamp<tm1Suda>/Dcstamp<tm1Suda> PMID:16061724
- Esr1 (estrogen receptor 1 (alpha)): Esr1<tm1.1Lja>/Esr1<tm1.1Mma> PMID:16234973
- Farp2 (FERM, RhoGEF and pleckstrin domain protein 2): Farp2<tm1Akum>/Farp2<tm1Akum> PMID:20702777
- Fasl (Fas ligand): Fasl<gld>/Fasl<gld> PMID:17803905; Fasl<gld>/Fasl<gld> PMID:20053716
- Fblim1 (filamin binding LIM protein 1): Fblim1<tm1.1Chen>/Fblim1<tm1.1Chen> PMID:22556421
- Fgfr3 (fibroblast growth factor receptor 3): Fgfr3<tm3.1Cxd>/Fgfr3<tm3.1Cxd> PMID:10587515
- Fosl2 (fos-like antigen 2): Fosl2<tm2.1Wag>/Fosl2<tm2.1Wag> PMID:18548006
- Galc (galactosylceramidase): Galc<twi>/Galc<twi> PMID:20441793
- Gnptab (N-acetylglucosamine-1-phosphate transferase, alpha and beta subunits): Gnptab<tm1Kkol>/Gnptab<tm1Kkol> PMID:24127423
- Gpr55 (G protein-coupled receptor 55): Gpr55<tm1.1Mijr>/Gpr55<tm1.1Mijr> PMID:19805329
- Gpr68 (G protein-coupled receptor 68): Gpr68<tm1.1Yaxu>/Gpr68<tm1.1Yaxu> PMID:19479052; Gpr68<tm1Yaxu>/Gpr68<tm1Yaxu> PMID:19479052
- Gsn (gelsolin): Gsn<tm1Djk>/Gsn<tm1Djk> PMID:10684249
- Gulp1 (GULP, engulfment adaptor PTB domain containing 1): Gulp1<tm1.2Kimj>/Gulp1<tm1.2Kimj> PMID:36870066
- Hcst (hematopoietic cell signal transducer): Hcst<tm1.1Cln>/Hcst<tm1.1Cln> PMID:19251634
- Hivep3 (human immunodeficiency virus type I enhancer binding protein 3): Hivep3<tm1Glm>/Hivep3<tm1Glm> PMID:22573816
- Il6 (interleukin 6): Il6<tm1Mur>/Il6<tm1Mur> PMID:11018077; Il6<tm1Poli>/Il6<tm1Poli> PMID:8131749
- Il6st (interleukin 6 signal transducer): Il6st<tm1Kish>/Il6st<tm1Kish> PMID:14617570
- Inpp5d (inositol polyphosphate-5-phosphatase D): Inpp5d<tm1Rkh>/Inpp5d<tm1Rkh> PMID:12161749
- Irak3 (interleukin-1 receptor-associated kinase 3): Irak3<tm1Flv>/Irak3<tm1Flv> PMID:15809356
- Irs1 (insulin receptor substrate 1): Irs1<tm1Tka>/Irs1<tm1Tka> PMID:10749573
- Itgb3 (integrin beta 3): Itgb3<tm1Hyn>/Itgb3<tm1Hyn> PMID:10683372
- Itln1 (intelectin 1 (galactofuranose binding)): Itln1<em1Cya>/Itln1<em1Cya> PMID:29619269
- Lif (leukemia inhibitory factor): Lif<tm1Stw>/Lif<tm1Stw> PMID:18548006
- Limd1 (LIM domains containing 1): Limd1<tm1Gdl>/Limd1<tm1Gdl> PMID:17092936
- Lrrk1 (leucine-rich repeat kinase 1): Lrrk1<tm1.1Smo>/Lrrk1<tm1.1Smo> PMID:23526378
- Mitf (melanogenesis associated transcription factor): Mitf<Mi-Or>/Mitf<Mi-Or> PMID:7495310
- Mmp14 (matrix metallopeptidase 14 (membrane-inserted)): Mmp14<tm1Hbh>/Mmp14<tm1Hbh> PMID:10520996
- Nbr1 (NBR1, autophagy cargo receptor): Nbr1<tm1Whca>/Nbr1<tm1Whca> PMID:20616007
- Nos3 (nitric oxide synthase 3, endothelial cell): Nos3<tm1Unc>/Nos3<tm1Unc> PMID:16763060
- Phex (phosphate regulating endopeptidase homolog, X-linked): Phex<Ska1>/Phex<Ska1> PMID:12414538
- Plekhm1 (pleckstrin homology and RUN domain containing M1): Plekhm1<tm1.2Hzhao>/Plekhm1<tm1.2Hzhao> PMID:27777970
- Pmepa1 (prostate transmembrane protein, androgen induced 1): Pmepa1<em1Akt>/Pmepa1<em1Akt> PMID:33484199
- Ptger4 (prostaglandin E receptor 4 (subtype EP4)): Ptger4<tm1Sna>/Ptger4<tm1Sna> PMID:10749873
- Ptprc (protein tyrosine phosphatase receptor type C): Ptprc<tm1Mak>/Ptprc<tm1Mak> PMID:18779349
- Ptpre (protein tyrosine phosphatase receptor type E): Ptpre<tm1Ael>/Ptpre<tm1Ael> PMID:14528021
- Sbno2 (strawberry notch 2): Sbno2<tm1.1Aki>/Sbno2<tm1.1Aki> PMID:23980096
- Sh3bp2 (SH3-domain binding protein 2): Sh3bp2<tm1Bjro>/Sh3bp2<tm1Bjro> PMID:17218256; Sh3bp2<tm1Bjro>/Sh3bp2<+> PMID:17218256
- Slc4a2 (solute carrier family 4 (anion exchanger), member 2): Slc4a2<tm1Ges>/Slc4a2<tm1Ges> PMID:23341620
- Snx10 (sorting nexin 10): Snx10<tm1a(EUCOMM)Raba>/Snx10<tm1a(EUCOMM)Raba> PMID:25811986; Snx10<em1Ael>/Snx10<em1Ael> PMID:32278070; Snx10<em2Ael>/Snx10<em2Ael> PMID:32278070
- Spp1 (secreted phosphoprotein 1): Spp1<tm1Rit>/Spp1<tm1Rit> PMID:10393964; Spp1<tm1.1Dhd>/Spp1<tm1.1Dhd> PMID:18050311
- Sqstm1 (sequestosome 1): Sqstm1<tm1Jjw>/Sqstm1<tm1Jjw> PMID:18765443; Sqstm1<tm1Keta>/Sqstm1<tm1Keta> PMID:29555685
- Suco (SUN domain containing ossification factor): Suco<Gt(KST050)Byg>/Suco<Gt(KST050)Byg> PMID:20440000
- Tcirg1 (T cell, immune regulator 1, ATPase, H+ transporting, lysosomal V0 protein A3): Tcirg1<tm1Ypl>/Tcirg1<tm1Ypl> PMID:10581033; Tcirg1<M1Jeau>/Tcirg1<+> PMID:21305608
- Thra (thyroid hormone receptor alpha): Thra<tm2Ven>/Thra<tm2Ven> PMID:11731613; Thra<tm2Jas>/Thra<tm2Jas> PMID:17327419; Thra<tm1Syc>/Thra<+> PMID:24914936
- Thrb (thyroid hormone receptor beta): Thrb<tm1Olc>/Thrb<tm1Olc> PMID:17327419
- Tlr2 (toll-like receptor 2): Tlr2<tm1Aki>/Tlr2<tm1Aki> PMID:17998311
- Tm4sf19 (transmembrane 4 L six family member 19): Tm4sf19<em1Sjkm>/Tm4sf19<em1Sjkm> PMID:38016540; Tm4sf19<em2Sjkm>/Tm4sf19<em2Sjkm> PMID:38016540
- Tmem178 (transmembrane protein 178): Tmem178<tm1Lex>/Tmem178<tm1Lex> PMID:26644563
- Tnfrsf11a (tumor necrosis factor receptor superfamily, member 11a, NFKB activator): Tnfrsf11a<tm1.1Sral>/Tnfrsf11a<+> PMID:33724536
- Tnfrsf11b (tumor necrosis factor receptor superfamily, member 11b (osteoprotegerin)): Tnfrsf11b<tm1Khs>/Tnfrsf11b<tm1Khs> PMID:16564235
- Tob2 (transducer of ERBB2, 2): Tob2<tm1Tya>/Tob2<tm1Tya> PMID:18358842
- Traf6 (TNF receptor-associated factor 6): Traf6<tm1Mak>/Traf6<tm1Mak> PMID:10215628
- Tyrobp (TYRO protein tyrosine kinase binding protein): Tyrobp<tm1Ttk>/Tyrobp<tm1Ttk> PMID:12569157; Tyrobp<tm1.1Viv>/Tyrobp<tm1.1Viv> PMID:15632019
- Was (Wiskott-Aldrich syndrome): Was<tm1Sbs>/Was<tm1Sbs> PMID:14726392
- Wdr1 (WD repeat domain 1): Wdr1<rede>/Wdr1<rede> PMID:17515402
- Wwox (WW domain-containing oxidoreductase): Wwox<tm1Ria>/Wwox<tm1Ria> PMID:18487609
- Zfp467 (zinc finger protein 467): Zfp467<tm1.1(KOMP)Vlcg>/Zfp467<tm1.1(KOMP)Vlcg> PMID:33359894

Phenotype: abnormal osteoclast physiology
any functional anomaly of the specialized phagocytic cells associated with the absorption and removal of the mineralized matrix of bone tissue
Identifier: MP:0001541
Parent terms: is a abnormal macrophage physiology; is a abnormal bone remodeling
